GO term: eukaryotic initiation factor 4E binding
Species: Danio rerio
Database: Gene Ontology annotations
Description: Binding to eukaryotic initiation factor 4E, a polypeptide factor involved in the initiation of ribosome-mediated translation.
Identifier: GO:0008190
Synonyms: eIF4E binding
Parent terms: is a translation initiation factor binding
Aspect: molecular function
Evidence codes: IBA biological aspect of ancestor; IDA direct assay; IEA electronic annotation

Genes annotated directly (2):
- eif4ebp3l (eukaryotic translation initiation factor 4E binding protein 3, like): enables, IEA; IBA
- ybx1 (Y box binding protein 1): enables, IDA PMID:24040511
